GNMT (Homo sapiens): relations recorded in curated interaction databases

GNMT interacts with ADAMTSL4 (IntAct/BioGRID) [PMID 25416956]; ARR3 (IntAct/BioGRID/HPRD) [PMID 16189514, 31515488]; ARRB1 (IntAct/BioGRID/HPRD) [PMID 16189514, 21988832, 26871637, 31515488, 32296183]; ATP1B2 (BioGRID) [PMID 33961781]; COX7B (IntAct/BioGRID) [PMID 32296183]; CTNS (IntAct/BioGRID) [PMID 32296183]; DRC12 (IntAct/BioGRID) [PMID 32296183]; FRG1 (IntAct/BioGRID) [PMID 32296183]; GABRQ (IntAct/BioGRID) [PMID 32296183]; GAGE2A (BioGRID) [PMID 32296183]; GAGE2B (IntAct) [PMID 32296183]; GAGE2C (IntAct) [PMID 32296183]; HDAC7 (IntAct/BioGRID) [PMID 21516116]; HNF4A (BIND) [PMID 14988562]; HPRT1 (IntAct/BioGRID) [PMID 32296183]; HUWE1 (BioGRID) [PMID 28205209]; KRT222 (BioGRID) [PMID 33961781]; KRTAP10-3 (BioGRID) [PMID 25416956]; KRTAP4-2 (IntAct/BioGRID) [PMID 25416956]; LACRT (BioGRID) [PMID 33961781]; NIF3L1 (IntAct/BioGRID) [PMID 16189514]; NOTCH2NLA (IntAct/BioGRID) [PMID 25416956]; NSF (BioGRID) [PMID 33961781]; NTAQ1 (IntAct/BioGRID) [PMID 25416956, 31515488, 32296183]; NUDT18 (IntAct/BioGRID/HPRD) [PMID 16189514].
GNMT interacts with PDIA6 (IntAct/BioGRID) [PMID 30021884]; PGRMC2 (HPRD) [PMID 16189514]; PLEKHF2 (IntAct/BioGRID/HPRD) [PMID 16189514]; POT1 (IntAct/BioGRID) [PMID 21044950]; PREX2 (BioGRID) [PMID 28205209, 30796242]; PRKACA (HPRD) [PMID 12697024]; RPSA (BioGRID) [PMID 21988832]; SDCBP (IntAct/BioGRID) [PMID 25416956]; SNRNP200 (IntAct/BioGRID) [PMID 32296183]; SRD5A2 (IntAct/BioGRID) [PMID 32296183]; TERF1 (IntAct/BioGRID) [PMID 21044950]; TERF2 (IntAct/BioGRID) [PMID 21044950]; TERF2IP (IntAct/BioGRID) [PMID 21044950]; TINF2 (IntAct/BioGRID) [PMID 21044950]; TRIM35 (IntAct/BioGRID) [PMID 32296183]; ZNF337 (IntAct/BioGRID) [PMID 32296183].